# Ubiquitin-like

Organism: Homo sapiens
Source: Harmonizome dataset InterPro Predicted Protein Domain Annotations
Set type: protein domain
Association: protein-protein domain associations by sequence similarity to domain signatures
Measurement: association by computational motif search

Genes (56):
- ANKUB1 (ankyrin repeat and ubiquitin domain containing 1)
- BAG1 (BAG cochaperone 1)
- BAG6 (BAG cochaperone 6)
- DDI1 (DDI proteasomal shuttling factor 1)
- DDI2 (DDI proteasomal shuttling factor 2)
- ELOB (elongin B)
- FAU (FAU ubiquitin like and ribosomal protein S30 fusion)
- HERPUD1 (homocysteine inducible ER protein with ubiquitin like domain 1)
- HERPUD2 (HERPUD family member 2)
- IKBKB (inhibitor of nuclear factor kappa B kinase subunit beta)
- IQUB (IQ motif and ubiquitin domain containing)
- ISG15 (ISG15 ubiquitin like modifier)
- MIDN (midnolin)
- NEDD8 (NEDD8 ubiquitin like modifier)
- NFATC2IP (nuclear factor of activated T cells 2 interacting protein)
- OASL (2'-5'-oligoadenylate synthetase like)
- PRKN (parkin RBR E3 ubiquitin protein ligase)
- RAD23A (RAD23 nucleotide excision repair protein A)
- RAD23B (RAD23 nucleotide excision repair protein B)
- RBCK1 (RANBP2-type and C3HC4-type zinc finger containing 1)
- RPS27A (ribosomal protein S27a)
- SACS (sacsin molecular chaperone)
- SF3A1 (splicing factor 3a subunit 1)
- SNRNP25 (small nuclear ribonucleoprotein U11/U12 subunit 25)
- SUMO1 (small ubiquitin like modifier 1)
- SUMO2 (small ubiquitin like modifier 2)
- SUMO3 (small ubiquitin like modifier 3)
- SUMO4 (small ubiquitin like modifier 4)
- TBCB (tubulin folding cofactor B)
- TBCE (tubulin folding cofactor E)
- TBCEL (tubulin folding cofactor E like)
- TMUB1 (transmembrane and ubiquitin like domain containing 1)
- TMUB2 (transmembrane and ubiquitin like domain containing 2)
- UBA52 (ubiquitin A-52 residue ribosomal protein fusion product 1)
- UBB (ubiquitin B)
- UBC (ubiquitin C)
- UBD (ubiquitin like modifier D)
- UBFD1 (ubiquitin family domain containing 1)
- UBL3 (ubiquitin like 3)
- UBL4A (ubiquitin like 4A)
- UBL4B (ubiquitin like 4B)
- UBL5 (ubiquitin like 5)
- UBL7 (ubiquitin like 7)
- UBLCP1 (ubiquitin like domain containing CTD phosphatase 1)
- UBQLN1 (ubiquilin 1)
- UBQLN2 (ubiquilin 2)
- UBQLN3 (ubiquilin 3)
- UBQLN4 (ubiquilin 4)
- UBQLNL (ubiquilin like)
- UBTD1 (ubiquitin domain containing 1)
- UBTD2 (ubiquitin domain containing 2)
- UHRF1 (ubiquitin like with PHD and ring finger domains 1)
- UHRF2 (ubiquitin like with PHD and ring finger domains 2)
- USP14 (ubiquitin specific peptidase 14)
- USP48 (ubiquitin specific peptidase 48)
- ZFAND4 (zinc finger AN1-type containing 4)

Link: https://www.ebi.ac.uk/interpro/entry/IPR000626
